Yaba monkey tumor virus 114R
Homo sapiens, Enrichr library Virus-Host PPI P-HIPSTer 2020

Set type: human proteins that interact, or are predicted to interact, with a virus or viral protein
Resource: http://phipster.org/

Genes (19):
ARHGEF4, CDK2, CSNK2A1, CTNNB1, EGFR, ESR1, GRB2, GSK3B, MSN, SFN, SRC, STAT1, STAT3, YWHAB, YWHAE, YWHAG, YWHAH, YWHAQ, YWHAZ
